# PMC10293251-41408 2023 876 MOESM1 ESM.docx-0-AKT3 AKT3

Organism: Homo sapiens
Source: Enrichr library Rummagene kinases
Set type: gene sets mined from supplementary tables of open-access papers
Resource: https://rummagene.com/

Genes (48):
- ETS1 (ETS proto-oncogene 1, transcription factor)
- GATA1 (GATA binding protein 1)
- CHEK1 (checkpoint kinase 1)
- AURKB (aurora kinase B)
- CRLF2 (cytokine receptor like factor 2)
- DAXX (death domain associated protein)
- EPHA5 (EPH receptor A5)
- CILK1 (ciliogenesis associated kinase 1)
- PDCD1 (programmed cell death 1)
- PIK3CG (phosphatidylinositol-4,5-bisphosphate 3-kinase catalytic subunit gamma)
- SF3B1 (splicing factor 3b subunit 1)
- SMC3 (structural maintenance of chromosomes 3)
- FLT4 (fms related receptor tyrosine kinase 4)
- ARHGAP26 (Rho GTPase activating protein 26)
- PTPRO (protein tyrosine phosphatase receptor type O)
- TSC2 (TSC complex subunit 2)
- NSD2 (nuclear receptor binding SET domain protein 2)
- HGF (hepatocyte growth factor)
- DUSP9 (dual specificity phosphatase 9)
- FANCD2 (FA complementation group D2)
- KDM4C (lysine demethylase 4C)
- MEF2C (myocyte enhancer factor 2C)
- IKZF3 (IKAROS family zinc finger 3)
- CCND2 (cyclin D2)
- MRE11 (MRE11 double strand break repair nuclease)
- TET2 (tet methylcytosine dioxygenase 2)
- CDK6 (cyclin dependent kinase 6)
- PRKAR1A (protein kinase cAMP-dependent type I regulatory subunit alpha)
- KMT2A (lysine methyltransferase 2A)
- BTLA (B and T lymphocyte associated)
- MAP3K6 (mitogen-activated protein kinase kinase kinase 6)
- S1PR2 (sphingosine-1-phosphate receptor 2)
- SPOP (speckle type BTB/POZ protein)
- FBXW7 (F-box and WD repeat domain containing 7)
- GNAS (GNAS complex locus)
- ZNF24 (zinc finger protein 24)
- STAT6 (signal transducer and activator of transcription 6)
- RELN (reelin)
- BRAF (B-Raf proto-oncogene, serine/threonine kinase)
- PAK3 (p21 (RAC1) activated kinase 3)
- MAFB (MAF bZIP transcription factor B)
- TNFRSF17 (TNF receptor superfamily member 17)
- FGFR1 (fibroblast growth factor receptor 1)
- NT5C2 (5'-nucleotidase, cytosolic II)
- IRS2 (insulin receptor substrate 2)
- NFKBIA (NFKB inhibitor alpha)
- BCL2 (BCL2 apoptosis regulator)
- MYCN (MYCN proto-oncogene, bHLH transcription factor)

Study: PMC10293251
